potassium channel activity
Saccharomyces cerevisiae S288C, Gene Ontology annotations

Enables the energy-independent facilitated diffusion of a potassium ion through a transmembrane aqueous pore or channel.

Identifier: GO:0005267
Parent terms: is a monoatomic cation channel activity; is a potassium ion transmembrane transporter activity
Child terms with annotated genes: voltage-gated potassium channel activity (1); potassium ion leak channel activity (1)
Aspect: molecular function
Evidence codes: IDA direct assay; IEA electronic annotation; IMP mutant phenotype

Genes annotated directly (2):
- TOK1 (Tok1p): enables, IDA PMID:7651518; IMP PMID:7651518; IEA
- YVC1 (Yvc1p): enables, IDA PMID:1700419
